Gene set: PKDCC human kinase ARCHS4 coexpression
Species: Homo sapiens
Database: Enrichr library ARCHS4 Kinases Coexp
Set type: genes whose expression correlates most with the named gene across public RNA-seq samples
Resource: http://amp.pharm.mssm.edu/archs4

Genes (299):
ABL1, AC009336.19, ACACB, ACADVL, ACO2, ACSS2, ACTA1, ACTN2, ACTN3, ADAMTS15, ADAMTS7, ADCY6, ADGRA2, ADGRA3, ADIPOQ, ADSS1, AGPAT2, ALPK3, AMOTL1, AMPD1, ANKRD23, AOC3, APOBEC2, AQP7, ARHGEF16,
ARHGEF17, ARHGEF40, ART1, ASB10, ASB2, ATP2A1, ATP2A2, BCAR1, BIN1, BOK, C10orf71, C14orf180, CACNA1H, CACNA1S, CACNG1, CAND2, CAPN3, CARM1, CASQ1, CDC42BPB, CDC50B, CHD4, CIDEC, CILP, CKM,
CKMT2, CLIC5, CLUH, CNOT12, COL14A1, COL18A1, COL3A1, COL4A5, COL5A2, COQ8A, CORO6, COX6A2, COX7A1, CRTAP, CSRP3, CTNND1, CUL7, DAB2IP, DAG1, DBN1, DCAF6, DHRS7C, DLST, DMPK, DOCK1,
DUSP13B, DUSP29, DVL1, EDNRA, EEF2, EGFLAM, ENO3, EPHB4, ESRRA, F2RL1, FABP3, FBP2, FBXL19, FERMT2, FGFR4, FHL1, FHL3, FIGNL2, FITM1, FKBP10, FLNC, FRAS1, FXYD1, FYCO1, FZD1,
FZD4, GNA11, GPD1, GPIHBP1, GPT2, GTF3C1, GYS1, HDLBP, HEPH, HGF, HJV, HOXD1, HOXD10, HOXD4, HRC, HSPA12B, HSPB6, HSPB7, IGF2BP1, INF2, INPPL1, IRS1, ITGA7, JPH2, KANK2,
KANK4, KCNJ12, KIF1C, KIRREL1, KLHL38, LAMA1, LAMA5, LAMB1, LAMB2, LAMC1, LDB3, LDHD, LGR4, LLGL1, LMOD2, LRP5, LRRC14B, LRRC20, LTBP4, LZTS2, MAP4, MAST2, MB, MDFI, MEOX1,
MEOX2, MFGE8, MFN2, MGAT4B, MLEC, MMP15, MYADML2, MYBPC1, MYBPC2, MYF6, MYH2, MYL2, MYL3, MYLK2, MYO18A, MYO1C, MYOC, MYOM1, MYOM2, MYOT, MYOZ1, MYPN, NBL1, NDST1, NECTIN2,
NEO1, NEURL1B, NEUROG1, NFATC4, NFE2L1, NID1, NMRK2, NPR1, NR2F6, NRAP, NT5C1A, OBSCN, OBSL1, OGDH, OLFML2B, OPLAH, PACSIN3, PC, PCOLCE2, PEBP4, PENK, PERM1, PFKFB1, PGAM2, PGM1,
PLCB3, PLCG1, PLIN1, PLPP7, PLXNB2, PNPLA2, PPDPFL, PPP1R1A, PPP1R3C, PRKACA, PRKAG3, PTK7, PTP4A3, PTPRS, PYGM, QPRT, RABL6, RAD23B, RCOR2, RETSAT, ROBO1, RPL3L, RPL7P3, RRBP1, RYR1,
S100A1, SCN4A, SCN9A, SELENON, SEMA6C, SERPINH1, SGCA, SH3D19, SH3PXD2A, SHC1, SHISA4, SIX1, SIX5, SLC39A7, SLC4A2, SLN, SMCO1, SMG5, SMOC2, SMPX, SMTNL1, SMTNL2, SMYD1, SNTA1, SPEG,
SRL, STAC3, STBD1, STK25, STYXL2, SVIL, SYNPO, SYNPO2, SYPL2, TAOK2, TBC1D16, TBX2, TCAP, TCEA3, TEAD1, TEAD2, TEAD3, TLE1, TLN2, TMEM38A, TMEM52, TMOD4, TNNC1, TNNC2, TNNI2,
TNNT1, TNNT3, TNS1, TNS2, TPM2, TRDN, TRIM54, TRIM63, TRIP10, TSPAN9, UBFD1, UCP3, UNC13B, UNC45B, USP19, VCL, VGLL2, YAP1, ZC3H7B, ZCCHC24, ZNF219, ZNF358, ZNF768, ZPLD1
